# carboxylic acid transmembrane transporter activity

Organism: Mus musculus
Source: Gene Ontology annotations
Aspect: molecular function
Evidence codes: IBA biological aspect of ancestor; IEA electronic annotation; ISO sequence orthology

Enables the transfer of carboxylic acids from one side of a membrane to the other. Carboxylic acids are organic acids containing one or more carboxyl (COOH) groups or anions (COO-).

Genes annotated directly (7):
- Abcb1a (ATP-binding cassette, sub-family B member 1A): enables, ISO
- Abcb1b (ATP-binding cassette, sub-family B member 1B): enables, ISO
- Abcc1 (ATP-binding cassette, sub-family C member 1): enables, IBA; IEA; ISO
- Slc16a1 (solute carrier family 16 (monocarboxylic acid transporters), member 1): enables, ISO; IEA
- Slc25a21 (solute carrier family 25 (mitochondrial oxodicarboxylate carrier), member 21): enables, IEA
- Slc7a14 (solute carrier family 7 (cationic amino acid transporter, y+ system), member 14): enables, IEA
- Slc7a4 (solute carrier family 7 (cationic amino acid transporter, y+ system), member 4): enables, IEA

Further genes annotated to more specific terms (197):
Slc26a3 Slc19a1 Slc7a5 Slc16a12 Slc38a5 Abcb11 AU018091 Slc6a5 Slc25a2 Grik2 Slc2a1 Slco1c1 Slc6a19 Slc26a9 Tspo2 Slc16a10 Slc25a22 Slc6a11 Slc36a4 Slc10a5 Slc10a1 Slc25a1 Grin2d Slc22a7 Slc13a3
Slc25a29 Slc26a2 Slc10a4 Ceacam2 Slc16a4 Slc22a6 Grin1 Slc38a6 Slc22a27 Slc1a2 Slc25a32 Slc36a1 Slc22a29 Slc27a4 Gria1 Cd36 Slc6a6 Slc1a3 Slc51b Slc25a15 Slc22a19 Slc5a6 Abcd3 Slc26a8 Slc25a10
Slc25a26 Slc22a28 Slc7a13 Slc27a6 Slc1a1 Grin3a Slc6a14 Slc7a12 Slc3a1 Grin3b Slc51a Tmem44 Slc7a8 Slc46a1 Slc26a6 Slc43a2 Slc6a20b Slc38a11 Slc3a2 Slc27a2 Slc26a1 Slc38a1 Slc5a8 Slc38a3 Sfxn1
Slc17a5 Slc16a5 Slco1a1 Slc38a7 Slc6a9 Slc22a2 Slc7a3 Abcc2 Slc16a9 Slc16a7 Abcg2 Slc27a1 Slc7a11 Fabp2 Slc38a4 Slc7a1 Slc27a5 Gria3 Ctns Slc23a1 Grid2 Slco1a8 Slc1a7 Sfxn5 Slco1a4
Grik1 Slc5a12 Slc6a12 Slc10a6 Slc38a8 Abcc4 Slc17a8 Slc25a45 Slc7a7 Slc7a10 Slco2b1 Grik3 Grik5 Slc43a1 Slc6a17 Mfsd2a Slc6a1 Grid1 Slc43a3 Slc36a3 Slc26a7 Slc17a7 Slc1a4 Slc7a2 Slc47a1
Mpc2 Slc38a2 Slc38a9 Slc16a6 Slc6a15 Slc6a7 Abcd4 Abcd1 Grik4 Slc10a3 Slco1b2 Slc17a6 Slc47a2 Grin2c Slc35g1 Slc7a6 Mpc1 Slc38a10 Fabp1 Slc13a5 Mfsd12 Slc7a9 Slc16a14 Slc16a3 Sfxn3
Slc25a44 Slc25a13 Slc16a8 Nherf1 Slc1a5 Slc25a12 Slc13a2 Slc35d1 Slc6a13 Slc16a13 Slc22a26 Slc25a35 Slc26a5 Slc25a11 Fabp4 Slc22a13 Grin2b Ceacam1 Slco1a5 Abcd2 Slc1a6 Ucp2 Fabp3 Slco1a6 Slc16a11
Slc35d2 Slc32a1 Gria4 Gria2 Slc26a10 Slc36a2 Fabp5 Slc10a7 Slc6a20a Slc25a18 Abcc3 Slc25a38 Grin2a Slc23a2 Slc26a4 Slc22a30 Nat3 Slc15a4 Slc10a2 Slco1a7 Slc6a8 Slc66a1

Identifier: GO:0046943
Parent terms: is a transmembrane transporter activity
Child terms with annotated genes: sulfur amino acid transmembrane transporter activity (10); beta-alanine transmembrane transporter activity (2); proline:proton symporter activity (2); proline:sodium symporter activity (8); dicarboxylic acid transmembrane transporter activity (59); UDP-glucuronate transmembrane transporter activity (2); monocarboxylic acid transmembrane transporter activity (54); L-ascorbate:sodium symporter activity (2); bile acid transmembrane transporter activity (23); tricarboxylic acid transmembrane transporter activity (6); aromatic amino acid transmembrane transporter activity (11); L-amino acid transmembrane transporter activity (71); gamma-aminobutyric acid transmembrane transporter activity (11); glycine transmembrane transporter activity (14); L-ascorbic acid transmembrane transporter activity (2); secondary active monocarboxylate transmembrane transporter activity (17); branched-chain amino acid transmembrane transporter activity (10); alanine transmembrane transporter activity (19); ATPase-coupled carboxylic acid transmembrane transporter activity (3); D-amino acid transmembrane transporter activity (1); arginine:ornithine antiporter activity (2); S-adenosyl-L-methionine:S-adenosyl-L-homocysteine antiporter activity (1)
